# positive regulation of superoxide anion generation

Organism: Gallus gallus
Source: Gene Ontology annotations
Aspect: biological process
Evidence codes: IEA electronic annotation

Any process that activates or increases the frequency, rate or extent of enzymatic generation of superoxide by a cell.

Genes annotated directly (1):
- ITGB2 (integrin subunit beta 2): involved in, IEA

Identifier: GO:0032930
Synonyms: positive regulation of superoxide release; up regulation of superoxide release; up-regulation of superoxide release; upregulation of superoxide release
Parent terms: is a regulation of superoxide anion generation; is a positive regulation of reactive oxygen species metabolic process
Regulates: positively regulates superoxide anion generation
